GOMF_TRANSFERASE_ACTIVITY_TRANSFERRING_PHOSPHORUS_CONTAINING_GROUPS
Mus musculus, MSigDB 2026.2.Mm, GO molecular function

transferase activity, transferring phosphorus-containing groups

Exact source: GO:0016772

Members (860):
Mast2, Pfkfb2, Oas3, Myo3a, Rps6ka4, Abl1, Prkcd, Cdk9, Pak3, Pigg, Cdkl2, Bub1, Clk4, Mapk14, Haspin, Mylk2, Alpk3, Nim1k, Riok3, Stk26, Galt, Prkag2, Polr2j, Pmvk, Fkrp,
Ntrk2, Aasdhppt, Acad10, Map4k1, Etnk1, Csnk2a2, Cerk, Samd8, Coq8a, Dyrk2, Gykl1, Ccl11, Pip5k1a, Tent5b, Aurka, Pik3c2a, Oas1a, Dclk2, Papss2, Ikbkb, Nrbp1, Kdr, Ripk2, Plk3, Ckmt2,
Nek2, Pkn1, Mtor, Polm, Fcsk, Acvr1b, Aldh18a1, Taf1, Pole, Fam20c, Dipk1c, Dpagt1, Fes, Sphk2, Mark4, Stkld1, N4bp2, Map3k21, Obscn, Rngtt, Mink1, Wee1, Camk2d, Ak3, Terc,
Tesk1, Ctu2, Ccl5, Gk2, Hjv, Lats2, Pak5, Gm7168, Bmpr1a, Rps6ka2, Map4k2, Pck1, Eif2ak4, Dmpk, Grk1, Coasy, Pgs1, Mapk11, Ak2, Papolb, Ret, Ror1, Nek8, Cask, Fgfr2,
Polb, Nme9, Pik3r6, Map3k6, Tk2, Tep1, Dgkq, Stk33, Npr1, Alpk2, Ros1, Tent5d, Dyrk1b, Ikbke, Pold3, Bmpr1b, Brsk2, Mmd2, Pank2, Ak6, Gm6882, Grk2, Xylb, Lats1, Aurkb,
Lmtk2, Tnk1, Tut4, Pdk3, Dgkh, Oas1h, Mknk2, Erbb4, Nek11, Pcyt2, Rps6ka3, Pak6, Map3k10, G6pc1, Mak, Tex14, Tssk6, Cdkl4, Lrrk1, Epha6, Trpt1, Sgms1, Acvr1c, Rps6ka1, Bcr,
Gmppb, Cdk8, Mastl, Mapk7, Gsk3b, Gne, Nrk, Thg1l, Fggy, Stradb, Atr, Dkc1, Alk, Pcyt1b, Pdk4, Gk, Polr3b, Pi4kb, Grk3, Polg2, Map3k3, Trim28, Map3k12, Bmx, Chuk,
Polh, Fgr, Camk2g, Tent4a, Csnk1g2, Cad, Rps6kb1, Ripk1, Wnk4, Polr3k, Stk17b, Pfkfb3, Btk, Speg, Egfr, Map2k3, Map2k7, Gm7358, Nme6, Pkdcc, Acad12, Ltk, Cdc42bpb, Pcyt1a, Gucy2e,
Flt1, Slk, Alpk1, Pnkp, Pi4k2a, Nuak2, Poll, Dcakd, Rps6ka6, Prkacb, Prps2, Gak, Pdxk, Ddr1, Pkn2, Tec, Gys1, Cdk5r1, Dgki, Hipk1, Dgkz, Erbb2, Dyrk1a, Sbk2, Chek1,
Epha4, Ttbk2, Oas2, Tssk3, 1810024B03Rik, Rev1, Adk, Erbb3, Dtymk, Pfkfb1, Gm4922, Prkaa2, Hipk4, Cdipt, Mapk13, Dyrk3, Map3k8, Tlk2, Eif2ak2, Riok2, Pola1, Gnptg, Ccl3, Cmpk1, Tyk2,
Ippk, Sik1, Atm, Itpk1, Prpf4b, Zbtb8os, Flt4, Gck, Txk, Oasl2, Fhit, Syk, Trp53rkb, Idnk, Pip5kl1, Epha10, Nek9, Bmpr2, Ilk, Tlk1, Prkcz, Polr2i, Sephs2, 4921509C19Rik, Prkg1,
Rock2, Ankk1, Terf1, Sgms2, Csnk1a1, Eif2ak1, Cgas, Polr1d, Gm17949, Polrmt, Clk3, Stk35, Pi4ka, Nme3, Akt1, Gm5157, Prim2, Trim24, Smok3a, Ksr2, Nmrk1, Ulk1, Pank1, Tyro3, Htatip2,
Yrdc, Stk38, Selenoi, Fyn, Polr3a, Ak1, Gucy2f, Map2k5, Wnk1, Dgkg, Map3k1, Ak7, Dbf4, Ulk3, Ipmk, Eif2ak3, Dclk1, Stk38l, Agk, Avp, Cmas, Nrp2, Map4k4, Mark1, Pklr,
Prkx, Polr1h, Oxsr1, Prkg2, Abl2, Mocs3, Igf1r, Polr3h, Stk36, Sgk3, Pik3cb, Rps6kb2, Nek10, Fgfrl1, Srms, Sostdc1, Pank3, Map4k3, Smok2a, Plk2, Mapk15, Nek5, Stt3a, Ephb6, Camkk2,
Fjx1, Pola2, Itpkb, Pdgfra, Oas1f, Hykk, Polr2k, Polr2f, Stk31, Dclk3, Mapk1, Ern1, Polq, Epha8, Fam20b, Trio, Aurkc, Ripk4, Melk, Insrr, Nlk, Yes1, Cit, Map3k19, Grk6,
Ephb4, Dapk1, Tek, Dck, Axl, Mertk, Ccnk, Epha2, Stk3, Map3k15, Map2k2, Csnk1g3, Tbk1, Pdk2, Cdk15, Matk, Papolg, Cilk1, Cdk1, Pfkl, Acvr2a, Clk1, Ptdss2, Ctu1, Insr,
Pfkfb4, Fgfr3, Tent4b, Mapk3, Hipk3, Mapk8, Gars1, Oasl1, Smok3b, Hipk2, Dapk3, Uck2, Cdk13, Papola, Sik2, Mup5, Camk1, Stk16, Aatk, Arhgap33os, Shpk, Blk, Gucy2g, Map3k4, Pold1,
Polr2h, Cdk19, Ern2, Ckm, Mast3, Prkaa1, Prps1, Pkn3, Pik3c2b, Mtpap, Srpk3, Mknk1, Ephb1, Dgkk, Camkv, Ror2, Cdk10, Epha3, Pign, Kars1, Rassf2, Epha1, Stk10, Pip5k1b, Ccnd3,
Stk39, Nek3, Top1, Tent2, Aak1, Kalrn, Nadk2, Bmp2k, Crppa, Mapk10, Ccl12, Ficd, Met, Ak5, Dgke, Tesk2, Vrk1, Adpgk, Chka, Sgk1, Src, Uhmk1, Nme1, Itpkc, Rptor,
Tent5c, Pgk1, Oas1c, Fgfr1, Pstk, Myo3b, Trpm7, Efemp1, Prps1l3, Dyrk4, Bub1b, Tut1, Ddr2, Pik3c2g, Prkcg, Pik3r1, Nmnat3, Oas1e, Stk32b, Mst1r, Poli, Mapkapk3, Ckb, Map2k6, Prkab2,
Pigf, Guk1, Irak1, Ak4, Dguok, Sbk3, Cdk17, Wnk2, Tk1, Smok2b, Pik3c3, Ttk, Mark3, Galk1, Irak3, Pik3ca, Selenoo, Map2k4, Ptk2b, Pgk2, Stk24, Mast1, Ppip5k1, Dgkb, Prim1,
Hck, Rictor, Pdpk1, Map3k9, Rbks, Pikfyve, Pskh1, Fpgt, Crls1, Cdc7, Twf1, Mup11, Mapkap1, Mst1, Prkce, Ip6k3, Mup2, Ptges3, Mos, Uap1l1, Map3k13, Nek4, Pomk, Pck2, Tut7,
Stk11, Gm6176, Ccnh, Dolk, Tert, Grk4, Ppp1r9b, Map2k1, Nudt5, Stk32c, Prkcb, Ip6k2, Riok1, Taok1, Pim3, Taok2, Brsk1, Map3k14, Plk4, Ptk2, Braf, Ksr1, Phkg2, Vrk3, Pim1,
Ciita, Poln, Brd2, Gdpgp1, Mlst8, Mylk4, Ly6g6e, Ak9, Tssk2, Pold4, Nrp1, Camk1d, Polk, Strada, Mapk6, Polg, Pip5k1c, Hk2, Tkfc, Cdk14, Cdc42bpa, Map3k5, Clp1, Map3k11, Smg1,
Galk2, Mapkapk2, Brd4, Flad1, Prkag1, Prag1, Chkb, Itk, Jak2, Ephb3, Csnk2b, Lrrk2, Glyctk, Hk3, Acvr1, Sgk2, Polr2l, Ccne1, Fastk, Pdk1, Ttn, Khk, Adcy7, Acvr2b, Tssk5,
Mup1, Cpne3, Rfk, Tnni3k, Ppip5k2, Nol9, Etnk2, Tie1, Snrk, Tpk1, Itpka, Crcp, Polr2b, Sbk1, Gucy2d, Ripk3, Vrk2, Prkcq, Hkdc1, Styk1, Fn3k, Rps6ka5, Mast4, Sephs1, Rev3l,
Prkch, Irak4, Mapk4, Cdk18, Terf2, Stk32a, Hunk, Nek6, Nek7, Cdkl5, Nagk, Ccnd1, Mup3, Primpol, Tnik, Pik3cd, Map3k20, Ckmt1, Polr1b, Prkd3, Frk, Polr2e, Prkd1, Limk2, Tssk4,
Mapk9, Camk1g, Map4k5, Dapk2, Npr2, Zap70, Cept1, Coq8b, Csnk1g1, Mylk, Tgfbr1, Fktn, Jak1, Bckdk, Cmpk2, Cdk5, Pdgfrb, Dstyk, Polr1a, Prkci, Cds1, Nme7, Acvrl1, Uprt, Lmtk3,
Pnck, Uap1, Rtcb, Ak8, Pgm2l1, Cdk4, Cerkl, Irak2, Ccl8, Nme2, Chek2, Eef2k, Stk25, Pnpt1, Ugp2, Elp1, Stk4, Cds2, Papss1, Plk1, Pip4k2a, Kit, Pask, Uck1, Pik3r4,
Pik3cg, Jak3, Stk40, Cdk2, Nmnat1, Nme4, Musk, Tnk2, Ntrk3, Ntrk1, Ephb2, Sphk1, Nadk, Fgfr4, Akt2, Srpk1, Gk5, Mark2, Tgfbr2, Rock1, Gsk3a, Prkdc, Csnk2a1, Tamm41, Mapk12,
Gm5890, Ulk2, Cdk12, Gphn, Flt3, Nmrk2, Tssk1, Acad11, Pak4, Pak2, Nrbp2, Cert1, Prps1l1, Pals1, Nuak1, Pip4k2b, Cdkl3, Pak1, Lyn, Prkaca, Csnk1e, Prkca, Ttbk1, Gucy2c, Camkk1,
Uckl1, Camk2b, Polr1c, Mapkapk5, Trpm6, Cdc42bpg, Rskr, Mylk3, Cdk16, Nt5c2, Oas1d, Peak1, Grk5, Camk2a, Phkg1, Clk2, Akt3, Prkab1, Map3k7, Pkm, Dgkd, Fer, Tgfbr3, Limk1, Cdk7,
Nek1, Pkmyt1, Pdgfrl, Araf, Hk1, Pigo, Prkd2, Epha5, Ip6k1, Pink1, Cdk20, Dgka, Fn3krp, Mok, Raf1, Pi4k2b, Cdk6, Wnk3, Camk4, Nrg2, Polr2a, Pbk, Srpk2, Dcaf1, Nmnat2,
Amhr2, Mvk, Csk, Pals2, Wee2, Csf1r, Ptdss1, Lck, Pdik1l, Blvra, Taok3, Mup4, Chpt1, Cdkl1, Gm7356, Pfkp, Mmd, Sik3, Smok3c, Map3k2, Cdk11b, Pim2, Pip4k2c, Prkag3, Baz1b,
Pfkm, Epha7, Csnk1d, Polr2c, Gnptab, Tent5a, Ptk6, Tgfbr3l, Dntt, Trnt1
